Set: abnormal gallbladder physiology
Species: Homo sapiens
Database: Harmonizome dataset GWASdb SNP-Phenotype Associations
Description: A functional anomaly of the gallbladder. (Human Phenotype Ontology, HP_0012438)
Link: http://jjwanglab.org/gwasdb/gwasdb2/gwasdb2/go_trait/HP:0012438
Set type: phenotype
Association: gene-phenotype associations by manual GWAS curation
Measurement: genetic association by data aggregation from genome-wide association and other genetic association studies

Genes (7):
DPP4, LINC01549, NTM, ANKRD44, HS6ST3, PTPRT, FXR1
